Organism: Homo sapiens
Source: Harmonizome dataset GeneRIF Biological Term Annotations
Set type: biological term
Association: gene-biological term associations from literature-supported statements describing functions of genes
Measurement: association by literature curation

Genes (7):
CD28 CTLA4 HLA-A HLA-B HLA-DQB1 HLA-DRB1 NEWENTRY

Gene list: drb115
